Structure: inferior clamp
Species: Drosophila melanogaster
Database: Alliance of Genome Resources curated wild-type expression
Description: Inferior (ventral) part of the clamp, between the pedunculus and the central complex. It is located below the superior ellipsoid commissure (SEC) and superior arch commissure (SAC).
Identifier: FBbt:00040049
Synonyms: DMP; ICL; IPv; ventral inferior protocerebrum
Parent terms: is a synaptic neuropil subdomain; part of clamp

Genes expressed here (3):
- DAT (Dopamine transporter): (adult stage, in situ reporter)
- Dh31 (Diuretic hormone 31): (adult stage, in situ reporter)
- dnc (dunce): (adult stage, in situ reporter)
